SPO12
Saccharomyces cerevisiae, YeastEnrichr library PPI Hubs BioGRID 2018

Set type: interaction partners of the named gene

Genes (60):
RPS19A, SRV2, PGI1, HEK2, YHB1, EFT2, TRX2, BAT2, TRP3, HXK2, PPH22, AZR1, DHH1, ENO1, YMR181C, YAP1, NAB2, YNL134C, BMH1, BRR2, MEC3, CIA1, HSP42, RLF2, TIF2,
FIR1, TIF1, EFT1, PGK1, HAP5, FOB1, ENO2, URN1, MRI1, PSE1, SUM1, RPS19B, NIP100, YPL257W-B, MET1, PRP9, PDC1, CSM1, GPP1, ADO1, HSP12, ACT1, PAT1, APC1, CYS3,
FUR1, USB1, AHP1, SLM1, PML1, SET2, RPS12, GPM1, ALD6, OSH3
